Gene list: MP_ABNORMAL_HUMORAL_IMMUNE_RESPONSE
Species: Mus musculus
Database: MSigDB 2026.2.Mm, Mammalian Phenotype Ontology
Description: any functional anomaly of the aspect of immunity that is mediated by secreted antibodies produced in the cells of the B lymphocyte lineage (B cell) and the accessory processes that accompany it, including Th2 activation and cytokine production, germinal center formation and isotype switching, affinity maturation and memory cell generation; it also refers to the effector functions of antibody, which include pathogen and toxin neutralization, classical complement activation, and opsonin promotion of phagocytosis and pathogen elimination
Exact source: MP:0001800

Members (544):
Copg1 Cd36 Ly86 Rfx5 Rela Pld4 Igha Xrcc5 Def6 Map3k8 Grhl3 Lcp2 Sppl2a Nfe2l2 Hrh1 Atm Tlr1 Rif1 Sh2b2 Gnai2 Batf Il31ra B4galt1 Map4k5 Dkk3
Il15 Rragc Btk Ggta1 Hsd17b14 Dok3 Aicda Cd22 Ifih1 Vsir Sh3bp2 Dll1 Dock8 Cd274 Mmp25 Clec4d Il5 Retnla Esr1 Plpp6 Hrh4 Cd1d1 Il17rb Sting1 Cr2
Chrna7 Klra8 Dusp4 Cd72 Cd180 Xrcc6 Bhlhe40 Zfp760 Madcam1 Mybl1 Rnf168 Gcnt3 Ccr5 Ifitm1 Stat6 Ro60 Ighe Akap13 Il2rb Fcer2a Enpp3 Cpb2 Inca1 Mbl1 Card11
Nfkbid Tnfrsf1a Ciita Riox2 Rag1 Fli1 Msh6 Ltb Cxcr4 Birc3 Gpr15lg Cfd Mavs Cd6 Tnfsf10 Gapt Masp1 Zfp574 Dsg3 Zbtb7b Npy1r Rorc Tlr2 Bcl2l11 Igll1
Scgb1a1 Malt1 Fcna Fcrla Gadd45a Cd79b Spta1 Rac2 Apoe Ticam1 Mtor Fkbp11 Son Rasgrp3 Sema4b Swap70 Ccr4 Spi1 Fcgr2b Cyld Timd4 Tom1l2 Ctse Hsd17b11 Avpr1a
Syk B2m Jak3 Bmal1 Rsad2 Traf3ip2 Cpn1 Pigr Rbpj Il1rl1 Mark2 Man2a1 Ighg2c Ash1l Dhrs4 Itpkb Ighm Ecm1 Ch25h Nhej1 Tnip1 Cyp19a1 Tank Hdac6 Fcmr
Galnt1 Lyn Tnfrsf13b Lat Gba1 B3gnt5 Il33 Crtc1 Niban3 Sytl1 Rc3h1 C1qtnf3 Adcy9 Il1r1 Lair1 Sh2d1a Sdc1 Blnk Pde7a Bmf Cd40 Pttg1 Tnfrsf11b Cd59a Pstpip2
Il21 Ly6a Bmi1 Fus C1qtnf6 Trp53bp1 Cd83 Bsg Foxp3 Fcgrt Trip10 Il4ra Pip4k2c Tnfsf15 Dock2 Plcl2 Sirt1 Mgat5b Pnp Rcc1l Cxcl10 Nlrp6 Zfp318 Zscan10 Nipal3
Cd209b Ercc6l2 Dapp1 Pitx3 Pik3cd Ftx Cd40lg Map4k1 Il25 Tmem234 Ebf1 Clec4e Il13ra1 Bst1 Pla2g10 Itk Cxcl9 Hr Metrnl Prdm11 Pvr Nfkbie Clec4a2 Ighd Zap70
Sash3 Hexb C5ar1 Vav2 Nos2 Ptpn22 Ifng H2-Oa Polb Tnf Nfkb2 Tslp Cd80 Ccdc171 Lck Prkcb Pkn1 Fyn Cfb Tnfrsf9 Prkdc Diaph1 Cd74 Chi3l1 Ptgdr2
Crlf2 Pycard Tcirg1 Dusp22 Cd37 Pparg Tlr8 Chrnb2 Jak1 Ptprc Nfat5 Il23a Ccr10 C4b Nup98 Ccl2 Nfil3 Tacr1 St6galnac2 Gon4l Cmah Nfatc1 Bach2 Tbx21 Cabin1
Itgal Atf3 Hmgn5 Myd88 Ccr6 Nedd4 Ikzf3 Arhgef4 Hoxc4 Siglec1 Foxn1 Pax5 Pik3ap1 Traf5 Lpar2 Hells Dusp14 Chrna4 Tnfrsf21 Nlrp1a Rora Cd79a Bcl3 Il6st Cfp
Gabpb2 Mmp9 Gimap5 Lpxn Il10ra C9 Btla Lax1 Kprp Prap1 Il10 Tlr7 Pik3c2a Sh2d3c Fgl2 Themis Irf2 Hephl1 Fasl Tbk1 Nfatc2 Ltbr Usp12 Elmo1 Nfkbiz
Abcb1a Zc3h12a Irf1 Cfhr1 Map3k14 Rbm4 Itgb2 Rnf128 Gimap1 Bcl10 Rasgrp1 Cacnb4 Aoah Tmem219 Lgals3 Fnip1 Cd19 Uxs1 Pomt1 Plcg2 Ifnar2 Cdh17 Dcn Tarm1 Il5ra
Cyp7b1 Tyk2 Tirap Glt8d2 Il17f Il2rg Sesn1 Mlh1 Efhd2 Dck Siglecg Il21r Ung Pdcd1 Otud7b Rnf8 Dok1 Il4 Traf3 Cfh Icos Fam210b Zc3h12c Lig4 Scarf1
Bbs4 Relb Tmem79 Dsg4 Igkc Retnlb Cebpb Pou2f2 Tnfrsf13c Cdkn1a Tbc1d10c F2rl1 Cd28 Ripk2 Il17a Itgb3 Ptpn6 Cxcr2 Vav1 Jchain Mysm1 Btn2a2 Ifngr1 Bbx Grk6
Dbnl Il13 Unc93b1 Hcls1 Pdcd1lg2 Ccr1 Lama2 Cfi Nfkb1 Rgs13 Fcrlb Pou2af1 Sharpin Skap2 Fcer1g Prkcq Lmbr1l Adgrg3 Arhgef6 Mvk Spib Map4k3 Pik3r1 Rxfp2 Prkd2
Wipf1 Lepr Hax1 Colec11 Tyrobp Fas Was Arhgef1 Itfg2 Cd209a Mzb1 C3ar1 Irf4 Gmfg Fpr2 Id3 Stat1 Cd8b1 Ppia Il6 Dlk1 Gpr132 Ptgs2 Inpp5d Rgs1
Icosl Rftn1 Mtmr4 Pik3cg Irf8 Ccl28 Samsn1 Reg3g Fcer1a H2ax Xbp1 Ifnar1 Lrrc8a Lgals9 Bcl6 Tg Selp Sema4d Ikbkg Ltb4r1 Blm Arid3a Efs Flg Atp11c
Acsl3 Cd207 Psmb10 Mir155 Cd86 Cd84 Ighg1 Cd81 Flt3l Vipr2 Il2 Prkcd Asf1b Tnfsf13b H2-Ab1 Clec9a Msh2 Slfn2 Rcan1 Ifit2 Apobec3 C3 Cd38 Stk4 Rhog
Blk Spns2 Rabgef1 Fcgr1 Ruvbl2 Polq Ccr2 Il13ra2 Cd4 Ikzf1 Rel Susd4 Lgals2 Lta Tnfaip8l2 Masp2 Rag2 Sfn Col17a1 Cd69 Il2ra AA467197 Tnfsf13 Nudcd3 Ccr7
Zeb1 Bank1 Mir150 Nod2 Rassf5 Parp14 Nlrp10 Gt(ROSA)26Sor Tradd Smc6 Cd55 Gpx7 C9orf72 Ctss Trex1 Lilrb4a Dclre1c Nfkbia Runx3
